BRCA1-BARD1 complex
Macaca mulatta, Gene Ontology annotations

A heterodimeric complex comprising BRCA1 and BARD1, which possesses ubiquitin ligase activity and is involved in genome maintenance, possibly by functioning in surveillance for DNA damage.

Identifier: GO:0031436
Parent terms: is a nuclear ubiquitin ligase complex
Aspect: cellular component
Evidence codes: IBA biological aspect of ancestor; IEA electronic annotation; ISS sequence or structural similarity

Genes annotated directly (2):
- BRCA1 (BRCA1 DNA repair associated): part of, IBA; IEA; ISS
- BARD1 (BRCA1 associated RING domain 1): part of, IBA; IEA
